# endosomal transport (GO:0016197)

Organism: Drosophila melanogaster
Source: FlyEnrichr library GO Biological Process 2018
Set type: genes annotated to a Gene Ontology biological process

Genes (95):
- Vta1 (Vesicle trafficking 1)
- Ubc6 (Ubiquitin conjugating enzyme 6)
- Vps51 (Vacuolar protein sorting 51)
- Vps50 (Vacuolar protein sorting 50)
- Vps16A (Vacuolar protein sorting 16A)
- Vps8 (Vacuolar protein sorting 8)
- CG4074 (uncharacterized protein)
- Vps35 (Vacuolar protein sorting 35)
- Snx1 (Sorting nexin 1)
- Rab11 (Rab11)
- Rab35 (Rab35)
- Vps29 (Vacuolar protein sorting 29)
- dor (deep orange)
- Vps52 (Vacuolar protein sorting 52)
- Rab14 (Rab14)
- Mer (Merlin)
- Blos3 (Biogenesis of lysosome-related organelles complex 1, subunit 3)
- fab1 (fab1 kinase)
- mTor (mechanistic Target of rapamycin)
- Hrs (Hepatocyte growth factor regulated tyrosine kinase substrate)
- Atg6 (Autophagy-related 6)
- Sec6 (Secretory 6)
- Sec5 (Secretory 5)
- wash (washout)
- scat (scattered)
- Vps2 (Vacuolar protein sorting 2)
- Snx27 (Sorting nexin 27)
- CG1116 (uncharacterized protein)
- Muted (muted)
- gzl (godzilla E3 ubiquitin protein ligase)
- Rich (RIC1 homolog)
- Vps60 (Vacuolar protein sorting 60)
- Sbf (SET domain binding factor)
- CG15099 (uncharacterized protein)
- Rho1 (Rho1)
- Stam (Signal transducing adaptor molecule)
- scrib (scribble)
- Vps33B (Vacuolar protein sorting 33B)
- kst (karst)
- Acsl (Acyl-CoA synthetase long-chain)
- Vps24 (Vacuolar protein sorting 24)
- mop (myopic)
- Vps20 (Vacuolar protein sorting 20)
- Klp98A (Kinesin-like protein at 98A)
- Ist1 (Ist1)
- l(2)gd1 (lethal (2) giant discs 1)
- CG15399 (uncharacterized protein)
- Vamp7 (Vesicle-associated membrane protein 7)
- shrb (shrub)
- Rab5 (Rab5)
- ex (expanded)
- lsn (larsen)
- Vti1b (Vesicle transport through interaction with t-SNAREs 1b)
- Snx17 (Sorting nexin 17)
- CG33635 (uncharacterized protein)
- Exo84 (Exocyst 84)
- CHMP2B (Charged multivesicular body protein 2b)
- ema (endosomal maturation defective)
- AnxB9 (Annexin B9)
- Vps53 (Vacuolar protein sorting 53)
- Sec15 (Secretory 15)
- Syx6 (Syntaxin 6)
- Rab6 (Rab6)
- CG2747 (uncharacterized protein)
- IPIP (Inositol phosphatase interacting protein)
- Sys1 (Sys1 golgi trafficking protein)
- Chmp1 (Charged multivesicular body protein 1)
- spin (spinster)
- GCC185 (GRIP and coiled-coil domain containing 185 kDa)
- Vps25 (Vacuolar protein sorting 25)
- Vps15 (Vacuolar protein sorting 15)
- mtm (myotubularin)
- Lrrk (Leucine-rich repeat kinase)
- Snx6 (Sorting nexin 6)
- Rab7 (Rab7)
- IKKepsilon (I-kappaB kinase epsilon)
- Blos1 (Biogenesis of lysosome-related organelles complex 1, subunit 1)
- g (garnet)
- Arl5 (ADP-ribosylation factor-like 5)
- SWIP (Strumpellin and WASH-interacting protein)
- Vps16B (Vacuolar protein sorting 16B)
- nuf (nuclear fallout)
- Vti1a (Vesicle transport through interaction with t-SNAREs 1a)
- Snx3 (Sorting nexin 3)
- rush (rush hour)
- Vps28 (Vacuolar protein sorting 28)
- Vps26 (Vacuolar protein sorting 26)
- Membrin (membrin)
- Sara (Smad anchor for receptor activation)
- Vps11 (Vacuolar protein sorting 11)
- car (carnation)
- CG18659 (uncharacterized protein)
- Rab9 (Rab9)
- CG5498 (uncharacterized protein)
- Vha68-2 (Vacuolar H[+] ATPase 68 kDa subunit 2)
